# LMNB1

Organism: Homo sapiens
Source: Enrichr library huMAP
Set type: proteins that physically interact with the named protein or belong to its complex
Resource: http://proteincomplexes.org/

Genes (14):
RUVBL1, DHX15, SRSF6, SRSF7, SRSF1, TRA2B, U2AF2, PNN, U2SURP, SRRT, DHX9, PPIG, RNPS1, SRRM2
